LINC01412
Homo sapiens, Enrichr library lncHUB lncRNA Co-Expression

Set type: genes whose expression correlates most with the named gene across public RNA-seq samples
Resource: https://amp.pharm.mssm.edu/lnchub/

Genes (100):
ACVRL1, ADAMTS5, ADPRH, AIF1, ANGPTL2, ANGPTL5, C1orf162, C1orf54, C1QA, C1QB, C1QC, C1QTNF2, C1QTNF5, CALHM2, CD14, CD163L1, CD209, CD248, CDKN2C, CFD, CLEC10A, CLEC3B, CMKLR1, CNRIP1, COL6A1,
COL6A2, COPZ2, CSF1R, CZIB, DCANP1, DCN, DDR2, DOK2, DPT, EBF1, ECSCR, EMP3, EXOSC7, F13A1, FAM180B, FCGR1BP, FERMT2, FOLR2, FSTL1, GIMAP1, GIMAP1-GIMAP5, GIMAP5, GLIPR2, GPIHBP1, GRK5,
HCST, HIC1, HSPA12B, HTRA3, IFFO1, JAM3, JDP2, LIX1L, LPAR1, LY86, LYVE1, MAP3K3, MAPK7, MEDAG, MFAP4, MFRP, MS4A4A, MS4A6A, MXRA8, NECAP2, PLAC9, PLEKHO1, PLEKHO2, PMP22, PODN,
POLR3GL, PPM1M, PPP2R3C, RAB3IL1, RAB8B, RAP1A, RECK, RNASE1, RNASE6, RWDD1, SCARA5, SIGLEC1, SLC9A9, SMIM10, SNX21, ST6GALNAC6, TIFAB, TIPE2, TNFRSF1B, TNFSF12, TWIST2, TYROBP, VAMP5, VEGFD, VSIG4
